Gene list: PMC6338737-41598 2018 36135 MOESM7 ESM.xlsx-RNA Not DE Protein down-Gene Name
Species: Homo sapiens
Database: Enrichr library Rummagene signatures
Study: PMC6338737
Set type: gene sets mined from supplementary tables of open-access papers
Resource: https://rummagene.com/

Labelled down (176):
AASDHPPT, ACAD8, AKAP8, AKAP8L, ALG1, ALG1L2, ARHGAP19, BAZ1B, BCOR, BMS1, BORCS6, CASP2, CCNT1, CD247, CD4, CDCA2, CDK13, CDK9, CENPC, CGGBP1, CHAC2, CLSPN, CNPY3, COLGALT1, COX7A2L,
CWF19L2, DCAF1, DCAKD, DDX24, DDX27, DDX52, DDX54, DDX56, DIMT1, DNAJB6, DNMT1, DNTT, DNTTIP2, DOHH, DTL, DUSP11, DYM, ECD, ERCC3, EXOSC10, FRG1, GNL3L, GTF3C3, GTPBP4, HEATR1,
HLTF, HP1BP3, KLHL11, LEF1, LIG3, LSM14B, MAGT1, MMACHC, MORF4L1, MRPL23, MRPL46, MRPS25, MRPS7, MYCBP2, NCAPG2, NKRF, NOB1, NOC4L, NOL7, NOP14, NOP2, NOP53, NSA2, NSUN5, NSUN5P2,
NUCB1, NUMA1, OSBPL5, PARD3, PCYOX1L, PES1, PKMYT1, PLEKHG1, PNO1, POLE, POLM, PPP2R5A, PPP2R5C, PPP2R5D, PTPRF, PUM3, RALY, RAVER1, RBM28, RBM42, REPIN1, RESF1, RFC1, RPL13, RPL14,
RPL18, RPL18A, RPL19, RPL23, RPL24, RPL28, RPL34, RPL37A, RPL37AP8, RPL4, RPL7, RPL7A, RPL7L1, RPL8, RPS13, RPS6, RPS6KB2, RPS8, RPS9, RRN3, RRN3P2, RRP12, RRP1B, RRP7A, RRP7BP,
RRP8, RTTN, SALL2, SASS6, SDAD1, SEMA7A, SLBP, SLC25A32, SLC7A1, SLIRP, SNW1, SRPRA, STRBP, SUN1, TAF7, TBC1D9B, TCF12, TCF3, TCF7, TFDP1, TFDP2, TFDP3, TOLLIP, TOP1, TOP2B,
TPX2, TRIT1, TRMT10C, TRMT61A, TRUB1, TSR1, TYMS, UBAP2, UPRT, UTP14A, UTP14C, UTP20, VAMP2, VEZF1, WDR74, WDR76, WEE1, WRN, WRNIP1, ZGPAT, ZNF24, ZNF281, ZNF423, ZNF574, ZNF638,
ZNHIT6
